Organism: Mus musculus
Source: Gene Ontology annotations
Aspect: biological process
Evidence codes: IBA biological aspect of ancestor; IDA direct assay; IEA electronic annotation; IMP mutant phenotype; ISO sequence orthology; ISS sequence or structural similarity

Genes annotated directly (7):
- Cxcl12 (C-X-C motif chemokine ligand 12): involved in, ISO
- Bmpr2 (bone morphogenetic protein receptor type 2): involved in, IMP (results in morphogenesis of ophthalmic nerve) PMID:24052814
- Nrp1 (neuropilin 1): involved in, IMP (occurs in retinal ganglion cell; occurs in optic chiasma) PMID:21658587
- Vegfa (vascular endothelial growth factor A): involved in, IMP (occurs in retinal ganglion cell; occurs in optic chiasma) PMID:21658587; IDA (occurs in retinal ganglion cell; occurs in optic chiasma) PMID:21658587
- Sema5a (sema domain, seven thrombospondin repeats (type 1 and type 1-like), transmembrane domain (TM) and short cytoplasmic domain, (semaphorin) 5A): involved in, ISS (occurs in habenulo-interpeduncular tract); ISO
- Dscam (DS cell adhesion molecule): involved in, IDA PMID:18585357; IBA; ISO; IEA
- Megf8 (multiple EGF-like-domains 8): involved in, IMP (occurs in trigeminal nerve; occurs in dorsal root ganglion; occurs in radial nerve; occurs in vagus nerve) PMID:24052814

Shown not to apply (1):
- Vegfa : involved in, IDA PMID:21658587

GO term: positive regulation of axon extension involved in axon guidance
Any process that activates, maintains or increases the frequency, rate or extent of axon extension involved in axon guidance.
Identifier: GO:0048842
Synonyms: up regulation of axon extension involved in axon guidance; up-regulation of axon extension involved in axon guidance; upregulation of axon extension involved in axon guidance
Parent terms: is a positive regulation of axon extension; is a regulation of axon extension involved in axon guidance; is a positive regulation of chemotaxis
Regulates: positively regulates axon extension involved in axon guidance
